Organism: Homo sapiens
Source: TFLink, small- and large-scale evidence

Targets (1):
GCNT3

Transcription factor: IRX5 (iroquois homeobox 5)
